Organism: Homo sapiens
Source: Enrichr library DepMap WG CRISPR Screens Sanger CellLines 2019
Set type: genes whose CRISPR knockout reduces the fitness of a cancer cell line
Resource: https://depmap.org/

Genes (305):
AASS, ACO1, ACOT2, ACTR1A, ACVR2B, ADAMTS9, ADAMTSL5, ADCK2, AFF4, AGL, AGTR1, AKAP9, AKR1D1, ALLC, AMY1B, ANKRD52, AQP12B, ARHGAP11A, ARHGEF35, ARID5A, ARPC3, ASCL1, ATP5F1B, ATP5MF, ATP5MGL,
ATP6AP1L, ATP7A, AVPR1A, BAZ1B, BDNF, BMP8B, BRD7, BRI3, BRIP1, BRPF3, BTAF1, BTRC, C10orf95, CAD, CCAR1, CCDC179, CCDC6, CCIN, CCNC, CCNYL1, CD86, CDC25B, CDK4, CDK6, CDS2,
CEACAM6, CENATAC, CEP15, CEP192, CEP55, CHCHD1, CLASRP, CLDN1, CLEC18B, CMTR1, CNOT6, COG3, COXFA4, CPSF4, CROCC, CTAG1B, CXXC1, CYP4X1, DAPK3, DCLK2, DCTN4, DDX11, DDX28, DDX3X, DDX50,
DDX55, DEFB129, DLST, DNAAF5, DOK1, DRD5, EAPP, EEF2KMT, EEFSEC, EGR4, EIF3H, ENPP3, EPCAM, ERI2, EXOC1, EXTL3, FAM171B, FAM50A, FBXL3, FCGBP, FDPS, FLNC, FOXM1, FTSJ3, FURIN,
FZR1, GABPB1, GAR1, GATA3, GKAP1, GKN2, GLTP, GNB1L, GOSR1, GPX4, GSAP, GTF2H2, GTF2H3, GTF2H4, GTF2IRD2B, H2BC21, H3C15, H4C16, HBG1, HGF, HMGXB3, HNRNPA1, HNRNPA1L2, HNRNPA2B1, HOXD13,
HPCAL1, HRK, HSF2, HSPD1, HUS1, HYOU1, IDI1, IGF1R, IRS2, IRX6, ISCA2, ISL1, IST1, KATNB1, KCNA3, KCNJ3, KCNJ9, KERA, KIF14, KIF20A, KIFBP, LACTB2, LANCL3, LDB1, LGI1,
LIAS, LIN28B, LRRC37A3, MAD2L1BP, MAGED4, MAP1LC3B, MAP2K4, MBTPS2, MCTS1, MED1, MED19, MED26, MIX23, MIXL1, MLST8, MOB4, MPHOSPH8, MRGPRX3, MRM3, MRPL35, MRPL42, MRPL43, MRPL45, MRPS24, MSTO1,
MTIF2, MTRF1L, MVD, NCKAP5L, NDUFA11, NDUFAF4, NDUFB10, NDUFB4, NDUFB7, NDUFS5, NECTIN4, NFE2L3, NOL4, NOMO1, NT5DC2, NXF1, NXF2, NXT1, ORC5, OTUD4, PA2G4, PAPPA, PCM1, PDCD6IP, PDCL2,
PDSS1, PEAR1, PGAM1, PHF20, PIGB, PIGK, PIK3CA, PIM1, PKLR, PLAC9, PLGLB1, PNMA6A, POFUT4, POTEG, PPA2, PPIE, PPP2CA, PPP2R2A, PPP2R3C, PRAC1, PRKCA, PRKRA, PRPF39, PSG11, PSMC5,
PSMD8, PSTK, PTGER3, PTMA, PYURF, PZP, RAB11A, RAD52, RAD9A, RANBP9, RAP1A, RGPD2, RHEBL1, RHOF, RNF168, RPGRIP1L, RRAGA, RSPH9, RTEL1, SART1, SCARF1, SCGB2A2, SCYL3, SEPHS2, SLC20A1,
SLC25A41, SLC25A5, SLC7A13, SMURF2, SNTA1, SNX14, SOD2, SORL1, SOX11, SOX30, SRCIN1, STEEP1, STRADB, SUCLA2, TADA2B, TBC1D9B, TBCC, TBX1, TCEAL3, TFEC, THG1L, THUMPD2, TIGD5, TLK2, TMED2,
TMEM14B, TMX2, TPI1, TRA2B, TRAPPC13, TRIM37, TRIM9, TRNAU1AP, TSC22D2, TYMS, UBE2S, UPK3BL1, UQCRB, UQCRC1, VCX2, VHL, VRK1, WDR46, WDR55, WDR74, YARS2, YWHAE, YWHAZ, YY1, ZC3H4,
ZMAT2, ZMAT5, ZNF382, ZNF429, ZNF593

Gene list: SK-N-DZ
